# SALL4-19060217

Organism: Mus musculus
Source: Enrichr library ESCAPE
Set type: gene sets from embryonic stem cell studies: binding targets, perturbation responses, interactions and screen hits
Resource: http://www.maayanlab.net/ESCAPE/

Up-regulated or higher (441):
Tead4, Wnk3, Otx2, Tmem125, Sfxn1, Sfmbt2, Gprc5c, Scd1, Tuft1, Cpsf4l, Gde1, Marchf2, Hs3st1, Arg2, LOC100046314, Patl2, Tdrd12, Fmr1nb, Tmem40, Pard3b, Crtac1, Spns2, Cldn4, Slc1a1, Mei4,
Mnmip1, E130006N16RIK, Pstpip2, Sertad1, Bcat1, Tbx3, Erbb3, LOC100047683, Serpinb2, Gca, Adam8, Peg12, Rec114, Dpysl4, BC023202, N4bp3, Adra2a, Xlr3c, Dnajc6, Capsl, Fetub, Ereg, Lnx1, Matn3, Slc15a1,
Gng2, Phlda1, Aldh3a1, Eras, Catsperz, Pdcl2, Ccn2, Smad6, Cbs, Ppp1r1a, Gm6787, Ubtfl1, Fut9, Smpdl3b, LOC677369, TG(APOC1)3LMH, Gm5182, Ufsp2, Lrrc2, Enpp3, Smoc1, Tmem231, Ppfia4, Ptges2, Sox15,
Cyb5d2, Or1x2, Pltp, Bmal2, Btg2, Msantd5f1, Fam13c, Ppp1r10, LOC100047937, Lck, D4Ertd298e, Tle6, Podxl, Bola1, Plekhg1, Vamp7, Myh6, Ano9, Fads2, Zfp946, Notch4, Sycp3, Gm12617, Mfsd2b, Adgrd1,
Elovl2, Atf3, Stard8, BC061212, Nfam1, Fgf17, Mov10l1, LOC100045877, Usp17la, Fam78a, Lgals6, Sptbn2, Rhox9, Pramel7, Sis, Klhl13, Phxr5, Dusp1, Hmgn5, Naaa, Gm15529, Slc27a2, Calml4, Rgcc, Parvb,
Tst, Glrx, Blvrb, Eomes, Fkbp11, 2610528J11Rik, 9630050E16Rik, Klk8, Gm13057, Egr3, Nefm, Zfp352, Ccdc160, Cbr3, C80998, Gmds, Fbxo2, Cntnap2, Mrpl23-ps1, Trim43a, LOC100047134, Tcstv6a, Pik3ip1, Nr4a1, Mical1,
Elapor1, Srgn, Plet1, Rhox5, Magec2, Gldc, Gstm3, Foxh1, Idi1, Cyp11b1, Fos, 1700020N01Rik, Spesp1, Tic1, Fxyd6, Ptk2b, Tor3a, 2210409E12Rik, Arv1, Tm9sf5, Zfp296, Acsl5, LOC621549, Egr1, Dppa3,
Fgfr2, Rasgef1a, Slc5a4b, Tuba3b, Gtsf1, Six1, Trib3, Slain1, Gnb1l, Errfi1, Fthl17c, Pip5kl1, Ap1s3, Cacng6, Nrg4, Kbtbd11, Pierce1, B4galnt2, LOC641136, Zfp566, Pecam1, Mreg, Zscan4f, Syt17, Abat,
Pla2g12a, Cyct, Gmfg, Dner, Gjb3, Gfod1, Ckmt1, Cyria, Abcb1b, Trim66, Ctif, Il6, Parp9, C2cd2l, Morc4, Wdr31, Zfp354b, AU018091, Rhox6, Hs3st3b1, Mnd1, Mageb16, Fam98c, Zfp264, Crip1,
St8sia1, LOC432958, 1810010H24Rik, Prdm16, Fcor, Cldn9, Pacsin1, Plekhg5, Slco4c1, Sycp1, Sox17, Uba1y, Rimklb, LOC100043371, Arhgef26, Dus4l, Cyp3a13, Ccdc43, Hpd, Serpinb6c, Slc15a2, Nfe2l3, LOC639910, Rab6b, Rab43,
Adamtsl4, Khdc3, Xrcc5, Bdh2, Mipol1, Myh7b, Glod5, 2410003I16Rik, H2-T13, Tbc1d9, Dok2, Stag3, Tm6sf1, Gm6257, LOC100038935, Usp28, Timm8a2, S100a13, Slc1a5, St6gal2, LOC671957, 9130221J17Rik, Apobec2, Lama1, Myb,
Ston2, Pnlip, Vwf, Got1l1, Ankrd1, Ier5, Ak3l2-ps, Rbm47, Magea9, Wfdc2, Eprn, Pla2g10, Cthrc1, Nuak2, Ptgs2, Tom1l1, Htr1d, Traf3ip2os1, Calca, Msmo1, Tsen2, Pdlim3, Brme1, 4930447C04Rik, Dhcr7,
Zfp850, Nr4a2, Hbegf, Pou6f1, Prag1, Hip1, Lefty2, Kcnk1, B230217C12Rik, Fosl1, Lrrc34, Rimkla, Septin10, Serpinb1b, Gm4850, Bbs9, Fgf4, Acaa2, Dleu7, Dsg2, Tgfa, Ovgp1, Pdzd2, MGC118608, Drc3,
Mgmt, Ppp1r9b, Cldn7, Trh, Slc38a4, 4930526L06Rik, Or1j21, Krt42, Gstt2, Pnma5, Spx, Trim12c, Pygl, Tslp, Mir22hg, Zp3, Dcaf12l1, Eps8l2, Parp14, Reep6, LOC100044570, Pou3f1, Fabp3, Ccn1, Zbtb8a,
Aqp3, Adap1, LOC640794, Unc13b, Jun, LOC100046802, Rasgrp2, 8030474K03Rik, Tm4sf5, Tspan17, Ifitm1, Egr2, Cox7a1, Mael, Ceacam10, Plcg2, Gstm6, BC024814, Abcb1a, Gpr85, Nipal1, Ch25h, B4galnt4, Tmem191, Arrdc4,
Mmp17, Dmrtc1c2, Zc3h6, Capn5, Wnt7b, Gch1, Mtus2, Dmtn, AU015836, Cyp51, Mthfd2, Gm15128, Slc6a15, Krt5, Septin4, Pfkp, Gng3, Aire, Liph, Tulp2, Ldhb, Rnf39, Iqcg, Ndrg2, Aurkc,
Slc25a40, Npl, Rhpn2, Prelid3a, Phf19, 2810427A07Rik, Dazl, D3Wsu106e, Ccnd1, Cubn, Rlbp1, Ldoc1, Sesn2, Prlr, Alg13, Kndc1, Junb, Serpine1, Rgs17, Drp2, Spock2, Mapt, Pepf, Ca4, Tcl1,
Parp12, Manba, Lonrf1, Sord, BC068281, Ficd, Megf11, Misp3, Fam81a, Prrc1, Zfp560, Bex6, Arhgap33, Mmaa, Plcd1, Aoah

Down-regulated or lower (606):
1110004M10Rik 1700042O10Rik 1700097N02Rik 2200002D01Rik 2200002J24Rik 2310061A09RIK 2310076G05Rik 2510009E07Rik 2810002D19Rik 2810455B08Rik 2900046F13Rik 4632415L05Rik 4732423E21Rik 4833412C15Rik 4921519G19Rik 4930422C21Rik 4930481B07Rik 5031439G07Rik 5530402H23Rik 5730407M17Rik 5730409N24Rik 5730433N10Rik 5830407P18Rik 5830408B19Rik 5930405F01Rik
6030451C04Rik 6030487A22Rik 6330403L08Rik 6430537K16Rik 8030425K09Rik 8430437O03Rik 9030425L15Rik 9430081I23Rik 9530086O07Rik 9930012K11Rik A130022J21RIK A730062M13Rik A930004D18Rik A930007A09Rik A930035D04Rik AA386476 AA388235 AA409261 AA409368 AA414768 AA986715 Abca1 Ackr5 Acta2 Actg2
Adam9 Adgre1 Adm Aff3 Aggf1 Agtr2 Ahnak Ahnak2 AI256396 AI465300 AI646023 Aim2 Ak7 Akr1cl Aldh1a3 Angpt1 Ankdd1b Ankrd44 Antxr2 Anxa1 Anxa2 Anxa3 Anxa5 Ap1s2 Apcdd1
Apobec2 App Arhgap18 Arhgdib Arrdc3 Aspa Asxl3 Atxn1 AU021128 Axl B130021B11Rik B3gnt9 B930025B16Rik B930054O08 B930068K11Rik Bach2 Bag3 Bahcc1 BC046401 Bcl6 Bdnf Bgn Bhlhe22 Bicc1 Bmi1
Bmp2 Bmp2k Bnc2 Btg1 Btla C030013E06Rik C030027H14Rik C030034I22Rik C130075A20Rik C1qtnf3 C530014P21Rik C79741 C80889 Ca3 Cachd1 Cald1 Camk2d Capn2 Capn3 Cav1 Cav2 Cavin1 Ccdc136 Ccdc38 Ccdc68
Ccdc85a Ccn1 Ccn2 Ccn4 Ccnd2 Cd200 Cd34 Cd44 Cd47 Cdc42ep1 Cdh11 Cdk14 Cdkn1a Cdkn1c Cdkn2a Cdon Cfap43 Cgas Chd3 Chst1 Chst11 Ciita Cited2 Cobl Cobll1
Coch Col3a1 Col4a5 Col5a2 Col8a1 Col8a2 Commd3 Crim1 Crmp1 Cryab Crybg3 Csf1 Csrnp3 Ctso Cxcl12 Cxcl14 Cxcl5 Cxcr4 Cyp1b1 D130007H15RIK D130062J21Rik D16Ertd472e D17H6S56E-5 D18ERTD232E D4Ertd117e
D630030B22Rik D7Zem2 Dapp1 Dbn1 Ddc Dlk1 Dlx2 Dnajb4 Dpf1 Dpp4 Dpt Dpysl3 Dram1 Dusp10 Dusp14 Ebf4 Ecm1 Ecrg4 Ecscr Edn1 Efhd1 Efna5 Efnb2 Egf Egr3
Emp1 Emp3 En2 Enox1 Epb41l3 Epha3 Epha7 Errfi1 Esr1 Ets1 Evc2 Eya4 F2rl2 Fam107a Fam110a Fam181b Farp1 Fbn1 Fbn2 Fez2 Fgfbp1 Filip1l Fkbp10 Flrt2 Fmod
Fndc3b Fos Fosl2 Foxc1 Foxg1 Fst Fstl1 G730007D18Rik Gadd45g Gal3st4 Galnt12 Gas1 Gbx2 Glcci1 Glis3 Gm12264 Gm6212 Gm9918 Gng12 Gpc4 Gpc6 Gpnmb Gprc5a Gpx8 Grip1
Gsn Gsta3 Gucd1 Gulp1 H1f2 H2-L H2-Q7 H2ac25 H2bc8 Hacd4 Hacl2 Hal Hdac7 Hecw2 Hmga2 Hoxa1 Hoxa10 Hoxd3os1 Hoxd8 Hs6st2 Hspa12a Hspb6 Hspb8 Id1 Ier5
Ifi202b Ift70a1 Igfbp4 Igfbp5 Ikbip Il11ra3 Il36a Inf2 Insm1 Irs1 Irs4 Irx5 Itgav Itgb1 Itgbl1 Itm2a Itpripl2 Izumo4 Jade2 Jak2 Kantr Kcnd2 Kcnh8 Kctd1 Kctd12
Kitl Klf6 Klhl42 Klhl5 Lats2 Lef1 Lefty1 Lefty2 Letmd1 Lgals1 Lgals7 Lhfpl1 Lhfpl2 Lima1 Limch1 Lix1 LOC100039111 LOC100044363 LOC100045283 LOC100045612 LOC100045979 LOC100046434 LOC100046883 LOC100047108 LOC100047186
LOC100047564 LOC100047857 LOC100047864 LOC100048010 LOC100048079 LOC100048332 LOC552876 LOC634417 LOC676837 LOC676974 Loxl1 Loxl2 Lpar4 Lpp Lrrc15 Lrrc17 Lrrc3b Lrrc41 Lrrc8b Lrrk1 Ltbp1 Lum Lxn Ly6a Ly6c2
Lysmd4 Maf Magee1 Man1a Masp2 Mast4 Mbnl1 Mbnl2 Mctp2 Mef2c Megf9 Meis1 Meis2 Metrn Mgat4c Mir100hg Mirg Mllt3 Mmp14 Mmp9 Mn1 Pfn2 Mpzl2 Mras Msantd3
Msx2 Mtcl2 Nab2 Nalcn Nat8f2 Ncam1 Neat1 Nedd9 Nfib Nfkbid Nfkbie Nlrp4f Nnat Notum Npnt Npy5r Nrep Nrip1 Nrp1 Nrxn1 Nsmaf Ntf5 Ntn1 Nts Oat
Olr1 Or1x2 Ovgp1 P3h4 Pakap Parp3 Parva Pax6 Pcdh18 Pcdh7 Pdgfc Pdgfrb Pdzrn3 Pgap1 Phc2 Phc3 Phf21a Phlda1 Phldb1 Phldb2 Pitx2 Pknox2 Pla2g7 Plac1 Plag1
Plagl1 Plat Plcxd2 Plin2 Plk2 Pof1b Pogk Pou4f2 Ppbp Ppic Ppp1r13b Ppp1r3d Prickle1 Prkd1 Prkg2 Prss23 Ptgr1 Ptgr3 Ptgs2 Ptn Ptpn9 Ptprd Ptx3 Pxdn Pxmp2
Rab11fip5 Rab12 Rbms1 Reps2 Rfx2 Rhog Rimbp2 Rims2 Ripor1 Rmdn1 Rnd3 Rnf103 Rnf217 Rnf227 Ror1 Rps6ka3 Rsph4a Rufy2 Runx1 S100a6 Sall2 Samd9l Scd2 Sdc4 Selenop
Sema3c Sema4c Serpina3g Serpinb1b Serpinb9 Serpinb9b Serpinb9g Serpine1 Serpine2 Serpinh1 Sertad4 Sgce Sh2d4a Sh3bp5 Sh3kbp1 Sh3pxd2b Slc16a4 Slc22a12 Slc25a24 Slc29a2 Slc30a4 Slc37a1 Slc44a1 Slc45a3 Slc4a4
Slc5a3 Slc6a1 Smarca1 Smarcc2 Smim3 Sned1 Snn Snx24 Socs5 Sohlh2 Sox11 Sox3 Sox4 Sox6 Sp8 Spib Srpx2 Ssh2 St3gal2 St6galnac6 St8sia6 Stard13 Steap1 Stk25 Ston1
Stox2 Stra8 Stx11 Suv39h1 Syne2 Tagln Tax1bp3 Tcaf1 Tcf12 Tcf15 Tcim Tcpm1 Tes Tfap2a Tgfb1i1 Tgfb2 Tgfbi Tgfbr2 Tia1 Timp1 Timp2 Timp3 Tinagl1 Tmem126b Tmem151b
Tmem254 Tnfaip2 Tnfaip6 Tnfaip8 Tnfrsf12a Tnfrsf19 Tnfrsf23 Tnmd Tnnc1 Tox3 Tpm2 Tram1l1 Trim5 Trpm2 Trps1 Tshz1 Tspan8 Ttc7 Ttn Tubb4b-ps2 Tuft1 Twist2 Txnip Ulk2 Vasn
Vat1l Vgll3 Vim Vstm2b Vwc2 Wipf1 Wls Wnt4 Wnt5a Wt1 Zeb2 Zfp326 Zfp362 Zfp385c Zfp398 Zfp423 Zfp458 Zfp46 Zfp503 Zfp521 Zfp551 Zfp618 Zfp697 Zfp711 Zfpm2
Zhx1 Zic1 Zic2 Zmiz1 Zxdb Zyx

Study: PMID:19060217
